GO term: protein insertion into mitochondrial inner membrane
Species: Gallus gallus
Database: Gene Ontology annotations
Description: The processes mediating the insertion of proteins into the mitochondrial inner membrane. Mitochondrial inner membrane proteins can get inserted from the cytosol, by crossing the outer membrane and being guided by an inner membrane translocase complex into their final destination in the inner membrane. Some proteins present in the intermembrane space can get inserted into the inner mitochondrial membrane. Finally, some proteins are inserted into the inner membrane from the matrix side of the membrane.
Identifier: GO:0045039
Synonyms: mitochondrial inner membrane protein import; protein import into mitochondrial inner membrane; protein transport into mitochondrial inner membrane
Parent terms: is a inner mitochondrial membrane organization; is a mitochondrial protein import pathway
Aspect: biological process
Evidence codes: IBA biological aspect of ancestor; IEA electronic annotation

Genes annotated directly (4):
- ROMO1 (reactive oxygen species modulator 1): involved in, IBA
- TIMM10 (translocase of inner mitochondrial membrane 10): involved in, IBA; IEA
- TIMM22 (translocase of inner mitochondrial membrane 22): involved in, IEA; IBA
- TOMM70 (translocase of outer mitochondrial membrane 70): involved in, IBA

Genes annotated directly: involved in, IEA (5):
AGK, TIMM10B, TIMM13, TIMM8A, TIMM9
